# GlpR iModulon

Organism: Pseudomonas aeruginosa PAO1
Source: iModulonDB, dataset precise364
Method: independent component analysis of an RNA expression compendium
Expression variance explained: 0.33%

Member genes:
- PA2170: hypothetical protein [Function unknown]
- PA2338: maltose/mannitol ABC transporter substrate-binding protein [Carbohydrate transport and metabolism]
- PA3579: glycerol kinase [Nucleotide transport and metabolism]
- PA3580: hypothetical protein [Function unknown]
- glpF (PA3581): glycerol uptake facilitator protein [Intracellular trafficking, secretion, and vesicular transport]
- glpK (PA3582): glycerol kinase [Nucleotide transport and metabolism]
- glpR (PA3583): glycerol-3-phosphate regulon repressor [Transcription]
- glpD (PA3584): glycerol-3-phosphate dehydrogenase [Energy production and conversion]
- glpT (PA5235): sn-glycerol-3-phosphate transporter [Carbohydrate transport and metabolism]

Regulator: GlpR
Function: Glycerol-3-phosphate metabolism
Category: Carbon Source Utilization
Overlap with the known regulon: precision 33%, recall 100%
